Organism: Macaca mulatta
Source: Gene Ontology annotations (part 2 of 2)
Aspect: cellular component
Evidence codes: IBA biological aspect of ancestor; IEA electronic annotation; ISS sequence or structural similarity

Genes annotated directly: located in, IEA, continued:
USP4, USP45, VAMP3, VAMP8, VASH1, VASH2, VAV1, VAV2, VAV3, VCP, VCPIP1, VHL, VIM, VPS13C, VPS25, VPS26A, VPS26B, VPS29, VPS35, VPS36, VPS41, VPS4B, VPS50, VPS51, VPS52,
VPS53, VPS54, VRK1, VSNL1, VTA1, VTI1A, VTI1B, VWA3B, VWCE, WARS1, WAS, WASHC1, WASHC5, WASL, WBP11, WBP2, WDFY1, WDFY3, WDR1, WDR11, WDR26, WDR6, WDR81, WDR91, WDTC1,
WHAMM, WIPF3, WIPI2, WRAP53, WT1, WWC1, WWC2, WWC3, WWOX, WWP1, WWTR1, XIAP, XPNPEP3, XPO1, XPO4, XPO5, XPO6, XPOT, XRCC4, XRN1, YAP1, YBX3, YES1, YKT6, YTHDF2,
YWHAB, YWHAE, YWHAG, YWHAH, ZAP70, ZBED3, ZBP1, ZBTB33, ZBTB8B, ZC3H4, ZC3H7A, ZC3HAV1L, ZCCHC7, ZFAT, ZFYVE16, ZFYVE28, ZFYVE9, ZKSCAN7, ZMIZ1, ZNF175, ZNF263, ZNF322, ZNF34, ZNF385A, ZNF395,
ZNF500, ZNF540, ZNF598, ZNRF1, ZRANB1, ZSWIM8, ZUP1, ZW10

Genes annotated directly: located in, IEA | is active in, IBA (119):
ACOT12 USP8 CASTOR2 VCPKMT RIOK3 PMM1 RAP1GDS1 USP48 PLA2G4B PPP6R3 VPS28 ESD CLNS1A RBM38 GIT1 PPM1B MVD RRM2 UBA5 SH3BP1 PPM1A AFAP1L2 PEX6 PGK1 HK1
KLHL3 TPRKB PIN1 HSP90AB1 ALDH9A1 GSTP1 GDI1 SPATA13 NFKBIA ACMSD NLRC5 USP25 TRMT10A UBE2G2 MARS1 OSBPL7 HDAC6 CRMP1 GMPS SARS1 ATG13 IRS2 TNK2 PEA15 SETD4
STARD10 USP10 RASSF9 NMT2 ARHGEF9 QARS1 OAS3 LOC712661 ARHGAP10 LOC713150 LARP4B JAK1 HSPH1 CARNMT1 TXNL1 UACA ECD AKR7A2 PUM2 DNPEP PEX1 CARS1 AKR1A1 LARP4 UBE3A
GPHN OSBPL6 DPYSL2 PANK3 MIEN1 NEK6 RBMS1 ATIC EIF2D TPT1 ASPA NLRC3 PTRH2 UBQLN4 CRPPA CASP9 PANK1 ZC3H15 PPIP5K2 MCTS1 LYPLAL1 FLCN PEX7 ARHGDIA G3BP1
OSBPL3 HK2 DOCK6 CGAS HSPA14 ALDH7A1 ECHDC1 AP5M1 ILRUN MOCS2 ASS1 THOP1 TYK2 INPP5B ANKRD28 UBXN2B AAGAB DVL2 RANGAP1

Genes annotated directly: is active in, IBA | located in, IEA (307):
A0A5F7ZAB3 AAMP AARS1 AASDHPPT ABCE1 ACO1 ACOT11 ACOT7 ADH1B ADSL AHCY AHCYL1 AHSA1 AIM2 AK5 AKAP7 AKR1C2 AKR1D1 ALDH1A1 ALMS1 ALOX15 ANAPC16 AP5S1 APBB1IP ARHGAP5
ARHGDIB ARHGDIG ARHGEF10L ARMC6 ARMH3 AS3MT ATG3 BAAT BAG1 BAG3 BAG4 BAG5 BCL10 BCL2L15 BICD1 BID BTBD1 C20H16orf89 C9H10orf90 CABLES1 CAD CALB1 CASP14 CDK14 CDK19
CFTR CHM CIP2A CNDP1 CPTP CRABP2 CSTB CTU2 CYLD CYTIP DARS1 DCTPP1 DDX1 DENND1B DENND2D DNAJA1 DNAJA2 DNAJA4 DNAJB1 DNAJB2 DNAJB4 DNAJB5 DNAJC2 DPYD DUSP10
DUSP6 DUSP7 DVL3 EEF2 EIF3A ELP1 ELP5 ERRFI1 ETF1 FABP5 FABP7 FBXL21 FBXL3 FKBP4 FMNL1 FMNL3 G3BP2 G6PD GAPDH GAPVD1 GCK GCN1 GDI2 GET4 GID8
GIGYF2 GIMAP4 GIMAP6 GLRX3 GLTP GNMT GOLPH3 GOT1 GPRASP1 GPRASP3 GPX1 GSR HAUS1 HDAC10 HID1 HIKESHI HMGCLL1 HSD17B1 HSD17B14 HSP90AA1 HSPA1L HSPA4 HSPA4L HSPA8 IARS1
IDE IDH1 IFI16 IFIT1 IFIT3 IFTAP IGF2BP1 IGF2BP2 IGF2BP3 INMT INPP5D INPPL1 IPO11 IPO7 IPO9 IREB2 ITPRID2 KSR2 LARP1 LHPP LIPE LOC100424103 LOC114669853 LOC695887 LOC702037
LOC704249 LOC711440 LOC715623 LOC722496 LRCH3 LSG1 LTA4H LTN1 LTV1 LYPLA1 MAP1A MAP1B MAP1S MAP3K2 MBIP METTL4 MID1IP1 MTAP MVB12A NBEA NDOR1 NEK4 NFS1 NMT1 NNMT
NOD1 NOD2 NOS2 NQO1 NQO2 NTAQ1 NUBP1 OAS1 OASL OSBP OXSR1 PABPC1 PABPC4 PACRG PANK2 PASK PCBD1 PCK1 PDCD4 PDXK PGGHG PGLS PHPT1 PIK3AP1 PIR
PLA2G4A PLA2G4D PLA2G4E PLA2G4F PLEKHA5 PLEKHA8 PLIN5 PNPT1 POR PPIP5K1 PPM1N PPP2R5A PPP2R5D PPP4R4 PPP5C PPP6R1 PPP6R2 PRDX3 PRDX4 PRDX6 PREP PRKACB PRKAR2A PRKAR2B PRKD1
PRKD2 PRKD3 PRKN PRMT5 PRRC2B PRRC2C PSMA4 PSMB6 PSMB7 PSMB9 PSMD9 PSMG1 PTPRR PUM1 RAB3IP RABL6 RACK1 RAD23B RASEF RIC1 RIOK1 RNF115 RNF213 RPAP2 RRM2B
SACK1G SAV1 SCGN SEC14L1 SEC14L2 SH3BGRL SH3GL1 SH3RF1 SKAP1 SND1 SNX15 SPAG1 SPATS2 SPATS2L SPSB2 SPSB4 SRXN1 STK39 STON2 STRIP1 SYNC TACC2 TBC1D17 TBC1D4 TBC1D8B
TDRP TELO2 TESPA1 THRSP TIAM1 TKTL1 TOMM34 TRAPPC3 TRIM11 TRIM39 TRIM4 TRIM6 TRIM68 TXNDC17 TXNRD1 TXNRD3 UBQLN2 UBXN2A ULK1 URI1 UROD USP18 USP19 USP24 USP7
USP9X VARS1 YOD1 ZC3HAV1 ZFP36 ZNF622 ZWINT

Genes annotated directly: is active in, IBA (327):
A0A1D5Q0Q7, A0A1D5QBT1, A0A1D5QRA2, A0A1D5QW44, A0A1D5R7M5, A0A1D5RDJ5, A0A5F7Z6U0, A0A5F7ZCS3, A0A5F7ZLS6, A0A5F7ZPR7, A0A5F7ZRZ3, A0A5F7ZSY3, A0A5F7ZVA9, A0A5F8A222, A0A5F8A282, A0A5F8A479, A0A5F8AGB5, A0A5F8AIH6, A0A5F8AKU6, A0A5F8AN00, A0A5F8APW3, A0A5F8ATV9, ACO2, ACY3, ADH1A2,
ADH4, ADH5, ADH6, AFAP1, AFAP1L1, AHCYL2, AHSA2, AK1, AKR1E2, ALDOA, ALDOC, AMD1, ANKRD34C, ANKRD44, ANKRD52, ANKS1A, ANKZF1, AP2M1, ARAF, ARG1, ARHGAP35, ARRB1, ASL, ATOX1, ATXN10,
BBOX1, BEX3, BHMT2, BICD2, BOLA2B, BPGM, BTBD3, BTBD6, BTF3, C12orf5, CASP5, CDK15, CEP295, CERT1, CRABP1, CSNK2A1, CSNK2A2, CSTA, DDX49, DEDD2, DENND1A, DENND1C, DIS3L2, DNAJB13, DPYSL4,
DPYSL5, DUSP9, DXO, ECSCR, EEF1B2, EFCC1, EFL1, EFTUD2, EIF2AK4, EIF6, ERI3, F6PNW7, F6S3I5, F6TSW2, F6W7U4, F6ZTM6, F7EHY7, F7FDU7, F7H566, FABP12, FABP2, FABP3, FABP4, FABP6, FABP9,
FBP1, FBP2, FDPS, FMNL2, GALE, GALK1, GALK2, GAPDHS, GBA3, GGACT, GHR, GIGYF1, GOLPH3L, GOT1L1, GPD1L, GPI, GPRASP2, GRHPR, GSS, GSTA3, H9H5J9, HELZ, HELZ2, HK3, HKDC1,
HSBP1, HSBP1L1, HSPA13, HSPBAP1, IFIT2, IFIT5, IGBP1, IPO8, IRS1, IRS4, ITPA, ITPRID1, JAK3, KDM8, LARP1B, LCMT1, LDHA, LDHAL6A, LDHAL6B, LDHB, LOC100427967, LOC106993942, LOC106995404, LOC106996741, LOC106998255,
LOC114675428, LOC694255, LOC696854, LOC696959, LOC698724, LOC705310, LOC709412, LOC714548, LOC716637, LOC718510, LOC720054, LPIN2, LRBA, MADD, MAP3K1, MAP3K3, MAT1A, MEFV, MEIG1, METAP1, METTL21A, MLLT11, MOV10, MOV10L1, MTHFD1L,
MTR, NBEAL1, NBEAL2, NGLY1, NLRP5, NOS1, NOS3, NSFL1C, NT5C1B, NUBP2, NUDT15, OAS2, OPLAH, OSBP2, OSBPL10, OSBPL11, OSBPL1A, OSBPL2, OSBPL5, OSBPL8, OSBPL9, OSTM1, PABPC1L, PABPC1L2B, PABPC4L,
PABPC5, PAICS, PANK4, PDAP1, PDCD5, PEX5L, PFKFB1, PFKFB2, PFKFB3, PFKFB4, pgi, PGK2, PGM1, PGM5, PLIN3, PMP2, PNMT, PNP, PPEF1, PPEF2, PPID, PPP2CA, PPP2CB, PPP2R1A, PPP2R1B,
PPP2R2B, PPP2R2C, PPP2R2D, PPP2R5B, PPP2R5C, PRDX1, PRDX2, PRKACG, PRKAR1B, PRKX, PRTFDC1, PSMB10, PSMB11, PSMB2, PSMB4, PSMB5, PSMD13, PSMG2, PTEN, PTPN5, PYCR3, PYGB, PYGL, PYGM, PYHIN1,
RABIF, RAD23A, RAPH1, RBKS, RBMS2, RBMS3, RDH8, RHOD, RHOF, RIC8A, RIN1, RIN2, RIN3, RINL, RIOK2, RND1, RND2, RND3, RNF10, RPS18, RUMY1, SELENOW, SETD3, SETD6, SH3GL2,
SH3GL3, SHPK, SPG21, SPRY1, SRM, SRP54, STARD4, STRIP2, TACC1, TACC3, TIPRL, TKFC, TKTL2, TMSB4X, TP53RK, TRAPPC3L, TSC22D1, TXN, TXNDC2, TXNDC8, TXNRD2, TYMS, UAP1L1, UBE2M, UBL5,
UBL7, UBQLN3, ULK2, ULK3, USP1, USP12, USP13, USP26, USP28, USP29, USP34, USP35, USP36, USP37, USP38, USP40, USP42, USP47, USP5, USP50, USP51, USP9Y, VPS9D1, WDR4, XYLB,
ZFP36L1, ZFP36L2

Genes annotated directly: located in, IEA | is active in, IEA (16):
- DELE1 (DAP3 binding cell death enhancer 1)
- PARP1 (poly(ADP-ribose) polymerase 1)
- SQSTM1 (sequestosome 1)
- UBR1 (ubiquitin protein ligase E3 component n-recognin 1)
- PEX5 (peroxisomal biogenesis factor 5)
- SMS (spermine synthase)
- GNE (glucosamine (UDP-N-acetyl)-2-epimerase/N-acetylmannosamine kinase)
- BLVRA (biliverdin reductase A)
- CRK (CRK proto-oncogene, adaptor protein)
- ALOX5 (arachidonate 5-lipoxygenase)
- HMBS (hydroxymethylbilane synthase)
- FN3K (fructosamine 3 kinase)
- KLHDC1 (kelch domain containing 1)
- NPEPPS (aminopeptidase puromycin sensitive)
- FBXW8 (F-box and WD repeat domain containing 8)
- PTER (phosphotriesterase related)

Genes annotated directly: is active in, IEA (76):
- ALDH1B1 (aldehyde dehydrogenase 1 family member B1)
- BLOC1S6 (biogenesis of lysosomal organelles complex 1 subunit 6)
- BRAT1 (BRCA1 associated ATM activator 1)
- CCS (copper chaperone for superoxide dismutase)
- CHKA (choline kinase alpha)
- COASY (Coenzyme A synthase)
- COMT (catechol-O-methyltransferase)
- CTH (cystathionine gamma-lyase)
- CTSD (cathepsin D)
- DCAF12 (DDB1 and CUL4 associated factor 12)
- DCXR (dicarbonyl and L-xylulose reductase)
- DDX3X (DEAD-box helicase 3 X-linked)
- DDX41 (DEAD-box helicase 41)
- DHPS (deoxyhypusine synthase)
- DNAAF11 (dynein axonemal assembly factor 11)
- DNLZ (DNL-type zinc finger)
- DPH2 (diphthamide biosynthesis 2)
- DPH5 (diphthamide biosynthesis 5)
- DPP9 (dipeptidyl peptidase 9)
- EEFSEC (eukaryotic elongation factor, selenocysteine-tRNA specific)
- EIF2AK1 (eukaryotic translation initiation factor 2 alpha kinase 1)
- EP300 (E1A binding protein p300)
- FCHSD1 (FCH and double SH3 domains 1)
- GMDS (GDP-mannose 4,6-dehydratase)
- GMPPB (GDP-mannose pyrophosphorylase B)
- GPT (glutamic--pyruvic transaminase)
- GYS1 (glycogen synthase 1)
- GYS2 (glycogen synthase 2)
- HERC5 (HECT and RLD domain containing E3 ubiquitin protein ligase 5)
- HMOX1 (heme oxygenase 1)
- IDI1 (isopentenyl-diphosphate delta isomerase 1)
- IKBKG (inhibitor of nuclear factor kappa B kinase regulatory subunit gamma)
- ITSN1 (intersectin 1)
- KPNA1 (karyopherin subunit alpha 1)
- LOC703857 (histamine N-methyltransferase-like)
- LPIN1 (lipin 1)
- LRRC23 (leucine rich repeat containing 23)
- MAP3K7 (mitogen-activated protein kinase kinase kinase 7)
- MAPK11 (mitogen-activated protein kinase 11)
- MAPK14 (mitogen-activated protein kinase 14)
- MDM2 (MDM2 proto-oncogene)
- MGRN1 (mahogunin ring finger 1)
- MMACHC (metabolism of cobalamin associated C)
- MMADHC (metabolism of cobalamin associated D)
- NAMPT (nicotinamide phosphoribosyltransferase)
- NLRP1 (NLR family pyrin domain containing 1)
- NLRP6 (NLR family pyrin domain containing 6)
- NUDT10 (nudix hydrolase 10)
- NUDT9 (nudix hydrolase 9)
- PHGDH (phosphoglycerate dehydrogenase)
- PNPO (pyridoxamine 5'-phosphate oxidase)
- PPP1R3C (protein phosphatase 1 regulatory subunit 3C)
- PRKAA2 (protein kinase AMP-activated catalytic subunit alpha 2)
- PRPS2 (phosphoribosyl pyrophosphate synthetase 2)
- PTP4A2 (protein tyrosine phosphatase 4A2)
- PUS10 (pseudouridine synthase 10)
- QNG1 (Q-nucleotide N-glycosylase 1)
- QPRT (quinolinate phosphoribosyltransferase)
- RABGGTA (Rab geranylgeranyltransferase subunit alpha)
- RFK (riboflavin kinase)
- SECISBP2 (SECIS binding protein 2)
- SELENOI (selenoprotein I)
- SFN (stratifin)
- SST (somatostatin)
- TBK1 (TANK binding kinase 1)
- THTPA (thiamine triphosphatase)
- TPI1 (triosephosphate isomerase 1)
- TRAF1 (TNF receptor associated factor 1)
- TRNT1 (tRNA nucleotidyl transferase 1)
- TUBA4A (tubulin alpha 4a)
- UBR4 (ubiquitin protein ligase E3 component n-recognin 4)
- UPB1 (beta-ureidopropionase 1)
- USP6NL (USP6 N-terminal like)
- VAT1 (vesicle amine transport 1)
- XPNPEP1 (X-prolyl aminopeptidase 1)
- ZNFX1 (zinc finger NFX1-type containing 1)

Genes annotated directly: is active in, IBA; IEA | located in, IEA (18):
- ADK (adenosine kinase)
- AFMID (arylformamidase)
- ALDOB (aldolase, fructose-bisphosphate B)
- ALOX12 (arachidonate 12-lipoxygenase, 12S type)
- ASNS (asparagine synthetase (glutamine-hydrolyzing))
- CA3 (carbonic anhydrase 3)
- DIXDC1 (DIX domain containing 1)
- DPH3 (diphthamide biosynthesis 3)
- FPGS (folylpolyglutamate synthase)
- HPRT1 (hypoxanthine phosphoribosyltransferase 1)
- JAK2 (Janus kinase 2)
- LDHC (lactate dehydrogenase C)
- LYPLA2 (lysophospholipase 2)
- MDH1 (malate dehydrogenase 1)
- MVK (mevalonate kinase)
- NAPRT (nicotinate phosphoribosyltransferase)
- NT5C2 (5'-nucleotidase, cytosolic II)
- PMM2 (phosphomannomutase 2)

Genes annotated directly: is active in, IEA; IBA (7):
DPYS, GART, GDA, MTHFR, PTGES3, UBE3D, UPP1

Genes annotated directly: is active in, IBA; IEA (23):
- ADA (adenosine deaminase)
- ALAD (aminolevulinate dehydratase)
- CASP4 (caspase 4)
- CDK5RAP1 (CDK5 regulatory subunit associated protein 1)
- DVL1 (dishevelled segment polarity protein 1)
- GPD1 (glycerol-3-phosphate dehydrogenase 1)
- HARS1 (histidyl-tRNA synthetase 1)
- MPI (mannose phosphate isomerase)
- MTRR (5-methyltetrahydrofolate-homocysteine methyltransferase reductase)
- NADK (NAD kinase)
- NT5C1A (5'-nucleotidase, cytosolic IA)
- PGAM2 (phosphoglycerate mutase 2)
- PGD (phosphogluconate dehydrogenase)
- PRKACA (protein kinase cAMP-activated catalytic subunit alpha)
- PRKAR1A (protein kinase cAMP-dependent type I regulatory subunit alpha)
- RBP2 (retinol binding protein 2)
- RPE (ribulose-5-phosphate-3-epimerase)
- SORD (sorbitol dehydrogenase)
- TKT (transketolase)
- TPK1 (thiamin pyrophosphokinase 1)
- UPP2 (uridine phosphorylase 2)
- UROS (uroporphyrinogen III synthase)
- WNK1 (WNK lysine deficient protein kinase 1)

Genes annotated directly: is active in, IEA | located in, IEA (29):
- GFUS (GDP-L-fucose synthase)
- PTPN11 (protein tyrosine phosphatase non-receptor type 11)
- GSK3B (glycogen synthase kinase 3 beta)
- RPIA (ribose 5-phosphate isomerase A)
- AGL (amylo-alpha-1, 6-glucosidase, 4-alpha-glucanotransferase)
- NADSYN1 (NAD synthetase 1)
- YARS1 (tyrosyl-tRNA synthetase 1)
- MAP2K6 (mitogen-activated protein kinase kinase 6)
- HMGCS1 (3-hydroxy-3-methylglutaryl-CoA synthase 1)
- LYN (LYN proto-oncogene, Src family tyrosine kinase)
- FLAD1 (flavin adenine dinucleotide synthetase 1)
- GBE1 (1,4-alpha-glucan branching enzyme 1)
- GGPS1 (geranylgeranyl diphosphate synthase 1)
- SIRT1 (sirtuin 1)
- NT5C (5', 3'-nucleotidase, cytosolic)
- EPM2A (EPM2A glucan phosphatase, laforin)
- ALDH1L1 (aldehyde dehydrogenase 1 family member L1)
- XDH (xanthine dehydrogenase)
- RIMKLA (ribosomal modification protein rimK like family member A)
- NMRK2 (nicotinamide riboside kinase 2)
- SEPSECS (Sep (O-phosphoserine) tRNA:Sec (selenocysteine) tRNA synthase)
- GCH1 (GTP cyclohydrolase 1)
- NMNAT2 (nicotinamide nucleotide adenylyltransferase 2)
- YWHAZ (tyrosine 3-monooxygenase/tryptophan 5-monooxygenase activation protein zeta)
- MTOR (mechanistic target of rapamycin kinase)
- HAAO (3-hydroxyanthranilate 3,4-dioxygenase)
- PCBP1 (poly(rC) binding protein 1)
- ENO3 (enolase 3)
- FUOM (fucose mutarotase)

Genes annotated directly: located in, IEA; ISS (10):
AIF1, ANGEL1, BAX, CTSH, CYCS, DNM1L, HYAL2, IL1A, RIPK3, SNCA

Genes annotated directly: located in, ISS (4):
- CCL3 (chemokine (C-C motif) ligand 3)
- PLSCR1 (phospholipid scramblase 1)
- PDE2A3
- PPIA (peptidylprolyl isomerase A)

Further genes annotated to more specific terms (212):
SENP5, RPL23, RPL4, CASP10, LOC713991, RPS4Y2, SGTB, A0A5F7ZPG1, LOC704510, A0A5F7Z8N6, HBE1, F7GE93, CCT8L2, TRIM40, A0A5F8A6X4, CCT7, TMEM147, ERC1, F7ELU1, RPS15, A0A5F7Z8J8, F6WSW4, F7EK10, ZCCHC17, PLCB1,
RPL10, F7HDW5, A0A5F7ZJ57, RPS19, F7GU88, APOD, NCLN, F6W0F3, RPL35A, RPS24, F7A4F5, DHX33, RPS28, A0A5F8ADS7, CASP12, LOC694593, A0A5F8AF04, A0A5F7ZZZ8, CCT3, LOC703455, F7HLL9, CCDC47, UBC, RPL7L1, F6QKX9,
RPS8, A0A5F8ACU3, HBM, A0A5F7ZSJ7, RPS4X, F7G7L4, RPL36AL, A0A5F7ZU82, LOC711318, LOC696134, HBA1, NUDT3, LOC114669857, RPL13A, A0A5F8A474, PNKD, A0A1D5Q9Q2, RPL10L, RPLP2, A0A5F7ZMM2, RPL26, KIF5A, RPL27, A0A1D5QVT1, F7FQS5,
TRIM72, RPL15, A0A5F8AAV9, RPS25, A0A1D5QTI7, A0A1D5QQN2, RPL23A, HBQ1, F6Y2W7, LOC719242, A0A5F7ZHN2, A0A1D5QLL8, LOC694067, RPL28, F7HLU4, SENP7, RPL30, LOC702514, LAS1L, LOC718594, A0A5F8ABB8, NAIP, F7HF18, F7FBJ0, A0A5F8AD93,
RPS27A, NLRP9, A0A5F7ZP71, RPS4Y1, RPL32, RPS23, ENO1, RPS13, F7HNN5, A0A5F8A1R6, LOC693573, RPS10, F7GX65, A0A1D5QKP7, A0A5F8A401, A0A5F8AHB1, HBG2, RPL3L, F7DZT6, RPL7A, LOC720019, HBB, F7HPA0, A0A5F8A1K2, A0A5F8AT36,
A0A5F8ACZ9, ANKS1B, A0A5F7ZAE3, A0A5F8AKE5, GUCY1B1, LOC714226, A0A5F8AR04, RPL35, RPL31, RPS7, RPL22, PLCB3, LOC706496, LOC706568, FBXO45, PIAS1, RPS2, A0A5F7ZN65, RPL12, A0A1D5R9V0, RPS17, GUCY1A1, A0A5F7Z703, F7CL83, ARL6IP5,
RPL3, A0A5F8AEM8, LOC712987, RPL17, F6TYF1, DHX29, TMCO1, LOC706087, F7GUF9, LOC717246, CCT5, F7FNK7, A0A5F7ZP47, A0A5F7ZK49, UBB, F7GMK6, A0A5F8A726, A0A5F8AV28, F6UCW2, RPL8, ENO4, A0A5F7ZXZ8, LOC711174, A0A1D5Q6B6, LOC707414,
PELO, A0A5F7ZBU0, LOC709201, UBA52, A0A1D5QNX0, A0A1D5QMI1, RIPK1, RPS9, GNAQ, RPS26, RPL18A, F7D723, RPL27A, ISG15, LOC699375, LOC695218, RPSA, LOC107000809, RPL37A, HBA, LOC700872, A0A5F8A6F1, ARL6IP1, RPL19, LOC703648,
RPS11, F6SB08, RPS15A, A0A5F8AHF7, A0A5F8A012, SENP1, RGS4, LOC706532, LOC698713, LOC106999718, CTBP2, ASCC2

GO term: cytosol
The part of the cytoplasm that does not contain organelles but which does contain other particulate matter, such as protein complexes.
Identifier: GO:0005829
Parent terms: is a cellular anatomical structure; part of cytoplasm
Child terms with annotated genes: phosphopyruvate hydratase complex (5); chaperonin-containing T-complex (10); hemoglobin complex (7); 6-phosphofructokinase complex (3); ribonucleoside-diphosphate reductase complex (3); guanylate cyclase complex, soluble (3); IkappaB kinase complex (7); cytosolic ribosome (209); cytosolic proteasome complex (1); TSC1-TSC2 complex (3); apoptosome (3); 6-phosphofructo-2-kinase/fructose-2,6-biphosphatase complex (3); canonical inflammasome complex (17); ER membrane insertion complex (10); Las1 complex (1); ripoptosome (5); presynaptic cytosol (18); postsynaptic cytosol (18); mCRD-mediated mRNA stability complex (5); non-canonical inflammasome complex (1); sulfurtransferase complex (5); GLI-SUFU complex (3)
